puupehenone
Homo sapiens, DSigDB

Evidence: ChEMBL activity

Targets (2):
- EPAS1 (endothelial PAS domain protein 1)
- HIF1A (hypoxia inducible factor 1 subunit alpha)
